# ZNF79 (zinc finger protein 79)

Organism: Homo sapiens
Source: ChIP-Atlas target genes
Method: ChIP-seq peaks within 5 kb of the transcription start site, averaged over public experiments; at most 1,000 genes are listed

Genes ranked by mean peak score (142):
- ZNF595 (zinc finger protein 595)
- MTRNR2L1 (MT-RNR2 like 1 (pseudogene))
- FRG2C (FSHD region gene 2 family member C)
- CDK19 (cyclin dependent kinase 19)
- AMD1 (adenosylmethionine decarboxylase 1)
- OPLAH (5-oxoprolinase, ATP-hydrolysing)
- FZD5 (frizzled class receptor 5)
- SPATA9 (spermatogenesis associated 9)
- RHOBTB3 (Rho related BTB domain containing 3)
- RMND5B (required for meiotic nuclear division 5 homolog B)
- PTN (pleiotrophin)
- CANT1 (calcium activated nucleotidase 1)
- CFLAR (CASP8 and FADD like apoptosis regulator)
- DUX4 (double homeobox 4)
- AXDND1 (axonemal dynein light chain domain containing 1)
- C3orf86P (chromosome 3 open reading frame 86, pseudogene)
- PHC2 (polyhomeotic homolog 2)
- NDUFAB1 (NADH:ubiquinone oxidoreductase subunit AB1)
- LZTS1 (leucine zipper tumor suppressor 1)
- FRG2 (FSHD region gene 2)
- BLOC1S6 (biogenesis of lysosomal organelles complex 1 subunit 6)
- ZSCAN31 (zinc finger and SCAN domain containing 31)
- ZKSCAN3 (zinc finger with KRAB and SCAN domains 3)
- UAP1L1 (UDP-N-acetylglucosamine pyrophosphorylase 1 like 1)
- SAPCD2 (suppressor APC domain containing 2)
- CXCL2 (C-X-C motif chemokine ligand 2)
- PPP4R1 (protein phosphatase 4 regulatory subunit 1)
- ATP5F1E (ATP synthase F1 subunit epsilon)
- HSPA13 (heat shock protein family A (Hsp70) member 13)
- PLEK2 (pleckstrin 2)
- BUB1 (BUB1 mitotic checkpoint serine/threonine kinase)
- PLAAT4 (phospholipase A and acyltransferase 4)
- PTCH1 (patched 1)
- MAP1LC3B2 (microtubule associated protein 1 light chain 3 beta 2)
- TMEM164 (transmembrane protein 164)
- CLPX (caseinolytic mitochondrial matrix peptidase chaperone subunit X)
- FBXO11 (F-box protein 11)
- SEC24C (SEC24 homolog C, COPII component)
- CSTA (cystatin A)
- ZNF367 (zinc finger protein 367)
- NAGLU (N-acetyl-alpha-glucosaminidase)
- BICD1 (BICD cargo adaptor 1)
- CARD8 (caspase recruitment domain family member 8)
- POU2F1 (POU class 2 homeobox 1)
- MTRNR2L2 (MT-RNR2 like 2 (pseudogene))
- MSH3 (mutS homolog 3)
- DHFR (dihydrofolate reductase)
- TSLIG1 (tRNA splicing ligase complex subunit 1)
- RBBP4 (RB binding protein 4, chromatin remodeling factor)
- TYW2 (tRNA wybutosine-synthesizing protein 2)
- ZG16 (zymogen granule protein 16)
- SAFB2 (scaffold attachment factor B2)
- SAFB (scaffold attachment factor B)
- MME (membrane metalloendopeptidase)
- ATG9B (autophagy related 9B)
- ABCB8 (ATP binding cassette subfamily B member 8)
- CALCOCO2 (calcium binding and coiled-coil domain 2)
- FDPS (farnesyl diphosphate synthase)
- FEM1A (fem-1 homolog A)
- TMEM119 (transmembrane protein 119)
- COL23A1 (collagen type XXIII alpha 1 chain)
- AMN1 (antagonist of mitotic exit network 1 homolog)
- ZBED1 (zinc finger BED-type containing 1)
- DHRSX (dehydrogenase/reductase X-linked)
- GNPTAB (N-acetylglucosamine-1-phosphate transferase subunits alpha and beta)
- ZNF280D (zinc finger protein 280D)
- H4C9 (H4 clustered histone 9)
- H2BC11 (H2B clustered histone 11)
- H2AC11 (H2A clustered histone 11)
- LEP (leptin)
- LZTR1 (leucine zipper like post translational regulator 1)
- C1S (complement C1s)
- NUDT19 (nudix hydrolase 19)
- IL22RA2 (interleukin 22 receptor subunit alpha 2)
- ERAP1 (endoplasmic reticulum aminopeptidase 1)
- CHKA (choline kinase alpha)
- YPEL3 (yippee like 3)
- TBX6 (T-box transcription factor 6)
- EXOC2 (exocyst complex component 2)
- AIG1 (androgen induced 1)
- SLC30A5 (solute carrier family 30 member 5)
- UBE2F (ubiquitin conjugating enzyme E2 F (putative))
- C10orf95 (chromosome 10 open reading frame 95)
- ACP6 (acid phosphatase 6, lysophosphatidic)
- UHRF2 (ubiquitin like with PHD and ring finger domains 2)
- DOLPP1 (dolichyldiphosphatase 1)
- ZNF331 (zinc finger protein 331)
- SLC30A2 (solute carrier family 30 member 2)
- LHX3 (LIM homeobox 3)
- LRRC61 (leucine rich repeat containing 61)
- STRIP1 (striatin interacting protein 1)
- TMEM141 (transmembrane protein 141)
- GFRA4 (GDNF family receptor alpha 4)
- NTPCR (nucleoside-triphosphatase, cancer-related)
- MMP20 (matrix metallopeptidase 20)
- ZAP70 (zeta chain of T cell receptor associated protein kinase 70)
- SDSL (serine dehydratase like)
- P4HB (prolyl 4-hydroxylase subunit beta)
- PTAFR (platelet activating factor receptor)
- PRRG2 (proline rich and Gla domain 2)
- NOSIP (nitric oxide synthase interacting protein)
- TMED1 (transmembrane p24 trafficking protein 1)
- GTF3C6 (general transcription factor IIIC subunit 6)
- NUP214 (nucleoporin 214)
- IKBKB (inhibitor of nuclear factor kappa B kinase subunit beta)
- TOP3B (DNA topoisomerase III beta)
- INAVA (innate immunity activator)
- FBXO41 (F-box protein 41)
- GMPR (guanosine monophosphate reductase)
- STAP2 (signal transducing adaptor family member 2)
- NTAQ1 (N-terminal glutamine amidase 1)
- MPND (MPN domain containing)
- UTP25 (UTP25 small subunit processome component)
- TINF2 (TERF1 interacting nuclear factor 2)
- OPRL1 (opioid related nociceptin receptor 1)
- LKAAEAR1 (LKAAEAR motif containing 1)
- UTP11 (UTP11 small subunit processome component)
- CRPPA (CDP-L-ribitol pyrophosphorylase A)
- LOC102724652 (crystallin alpha A2)
- CRYAA (crystallin alpha A)
- UFD1 (ubiquitin recognition factor in ER associated degradation 1)
- CDC45 (cell division cycle 45)
- SNX2 (sorting nexin 2)
- MARCHF2 (membrane associated ring-CH-type finger 2)
- SLC6A9 (solute carrier family 6 member 9)
- BRWD1 (bromodomain and WD repeat domain containing 1)
- RNF187 (ring finger protein 187)
- ST3GAL5 (ST3 beta-galactoside alpha-2,3-sialyltransferase 5)
- CMTM3 (CKLF like MARVEL transmembrane domain containing 3)
- TRMO (tRNA methyltransferase O)
- HBD (hemoglobin subunit delta)
- NUDT4 (nudix hydrolase 4)
- CXXC1 (CXXC finger protein 1)
- HLA-E (major histocompatibility complex, class I, E)
- DYNLT4 (dynein light chain Tctex-type 4)
- BTBD19 (BTB domain containing 19)
- CDK5RAP2 (CDK5 regulatory subunit associated protein 2)
- WDR74 (WD repeat domain 74)
- MAPRE3 (microtubule associated protein RP/EB family member 3)
- DYNC2I2 (dynein 2 intermediate chain 2)
- UBE2L3 (ubiquitin conjugating enzyme E2 L3)
- CCDC124 (coiled-coil domain containing 124)
